Organism: Homo sapiens
Source: TransmiR v3, ChIP-seq

Level 1: binding at a predicted promoter (23):
hsa-mir-1302-10, hsa-mir-330, hsa-mir-4692, hsa-mir-1244-1, hsa-mir-5088, hsa-mir-6505, hsa-mir-629, hsa-mir-1302-3, hsa-mir-5188, hsa-mir-5191, hsa-mir-1302-9, hsa-mir-22, hsa-mir-1302-2, hsa-mir-3691, hsa-mir-3678, hsa-mir-6857, hsa-mir-1470, hsa-mir-6794, hsa-mir-641, hsa-mir-26b, hsa-mir-4690, hsa-mir-5194, hsa-mir-6859-2

Level 2: binding at a promoter supported by high-throughput data (51):
- hsa-mir-6878
- hsa-mir-6769a
- hsa-mir-320b-2
- hsa-mir-4695
- hsa-mir-186
- hsa-mir-6755
- hsa-mir-613
- hsa-mir-555
- hsa-mir-32
- hsa-mir-6766
- hsa-mir-1229
- hsa-mir-4651
- hsa-mir-6804
- hsa-mir-7106
- hsa-mir-6125
- hsa-mir-548s
- hsa-mir-6877
- hsa-mir-6749
- hsa-mir-7976
- hsa-mir-6516
- hsa-mir-1290
- hsa-mir-648
- hsa-mir-1231
- hsa-mir-6776
- hsa-mir-4655
- hsa-mir-5582
- hsa-mir-5089
- hsa-mir-940
- hsa-mir-6802
- hsa-mir-6806
- hsa-mir-6803
- hsa-mir-6859-1
- hsa-mir-4511
- hsa-mir-33a
- hsa-mir-5094
- hsa-mir-320e
- hsa-mir-4804
- hsa-mir-6859-3
- hsa-mir-3192
- hsa-mir-4295
- hsa-mir-1302-11
- hsa-mir-632
- hsa-mir-3611
- hsa-mir-6750
- hsa-mir-5009
- hsa-mir-3677
- hsa-mir-4755
- hsa-mir-8086
- hsa-mir-3160-1
- hsa-mir-3137
- hsa-mir-6825

Transcription factor: QRICH1 (glutamine rich 1)
